Organism: Homo sapiens
Source: miEAA, miRTarBase mature

microRNAs (2):
- hsa-miR-562
- hsa-miR-101-3p

microRNA set: EYA1
